# PD230629

Organism: Homo sapiens
Source: Probes & Drugs

Targets (4):
- ALDH1A1 (aldehyde dehydrogenase 1 family member A1): biochemical pActivity 4.6
- GAA (alpha glucosidase): biochemical pActivity 4.3
- GLA (galactosidase alpha): biochemical pActivity 4.4
- KDM4E (lysine demethylase 4E): biochemical pActivity 4.5
